GO term: L-ornithine transmembrane transport
Species: Bos taurus
Database: Gene Ontology annotations
Description: The directed movement of L-ornithine across a membrane.
Identifier: GO:1903352
Parent terms: is a ornithine transport; is a L-alpha-amino acid transmembrane transport
Child terms with annotated genes: L-ornithine import across plasma membrane (1); mitochondrial L-ornithine transmembrane transport (1)
Aspect: biological process
Evidence codes: IBA biological aspect of ancestor; IEA electronic annotation

Genes annotated directly (2):
- SLC25A15 (solute carrier family 25 member 15): involved in, IEA
- SLC7A1 (solute carrier family 7 member 1): involved in, IBA; IEA

Further genes annotated to more specific terms (2):
SLC7A3, SLC25A29
